Organism: Homo sapiens
Source: Harmonizome dataset CTD Gene-Chemical Interactions
Set type: chemical
Association: gene-chemical associations by manual literature curation
Measurement: association by literature curation

Genes (7):
- NR1I2 (nuclear receptor subfamily 1 group I member 2)
- IL1B (interleukin 1 beta)
- CYP3A4 (cytochrome P450 family 3 subfamily A member 4)
- CCL26 (C-C motif chemokine ligand 26)
- NOS2 (nitric oxide synthase 2)
- ARG1 (arginase 1)
- IL4 (interleukin 4)

Gene list: leflunomide
A monocarboxylic acid amide obtained by formal condensation of the carboxy group of 5-methyl-1,2-oxazole-4-carboxylic acid with the anilino group of 4-(trifluoromethyl)aniline. The prodrug of teriflunomide. (Chemical Entities of Biological Interest Ontology, CHEBI_6402)
Link: http://ctdbase.org/detail.go?type=chem&acc=C045463
